Organism: Homo sapiens
Source: PathWhiz, Enrichment Map gene sets

Genes (30):
ADRA1A ATP1A1 ATP1A2 ATP1A3 ATP1A4 ATP1B1 ATP1B2 ATP1B3 ATP1B4 CACNA1A CACNA2D2 CACNB1 CHRNA4 CHRNB2 DRD1 FXYD2 GRIN1 GRIN2A GRIN3A HTR1A KCND2 KCNIP2 OPRM1 PCSK2 POMC
SCN10A SCN1B SLC6A2 SLC6A3 SLC6A4

Pathway: Proparacaine Action Pathway
Identifier: PW000409
